microRNA set: PDCD2
Species: Homo sapiens
Database: miEAA, miRTarBase mature

microRNAs (1):
hsa-miR-129-1-3p
